Organism: Homo sapiens
Source: Enrichr library Enrichr Submissions TF-Gene Coocurrence
Set type: genes that most often occur with a transcription factor in gene lists submitted by users
Resource: http://amp.pharm.mssm.edu/Enrichr

Genes (299):
BHLHE40, RAB11FIP3, WNK1, KLF4, MAP2K3, DUSP5, ZCCHC14, BTG2, DLC1, NFIB, ID3, AGO2, TCF3, INSIG1, RAP1GAP, CHD6, MXD1, CCND3, TMC6, NFIA, MKNK2, NR4A2, SERPINB8, HOOK3, RORA,
CELF2, SH3BP2, FOXN3, KLHL24, AKAP13, NFAT5, NAV2, FLNB, IGF1R, TCF7L2, CCNG2, AKAP12, KMT2C, MRTFA, HECA, NFIX, AGRN, LDLR, LIFR, GADD45B, SLC7A11, SGK1, KDM4B, LPAR1, MEF2D,
RAP1GAP2, GPI, MCL1, SMAD7, SOCS3, TRIO, PKN1, MGLL, ZMYND8, PIEZO1, ULK1, SRCAP, DST, HIPK2, CXXC5, HOOK2, FOSL2, ARHGEF2, GDF15, LCOR, CREBRF, PTP4A3, FOXK1, ARRDC3, BAIAP2,
PPP1R15A, DDR2, KLF9, KLF6, PRNP, EGR1, CITED2, TPM1, ZFPM1, TSC22D3, FRMD4A, ATXN1, SEMA4B, ADM, PREX1, LTBP4, ECE1, MIDN, FANCA, BTG1, ADARB1, IRF1, VEGFA, TNRC6B, EZH1,
LRIG1, ITM2C, FOSB, SLC6A6, ZBTB7A, RERE, SLC3A2, PLPP3, PIK3CD, MAPK8IP3, MYC, ARHGAP45, ZFP36, COL18A1, LAMA5, ABCA1, NFATC1, PRKCE, KDM2B, CIRBP, PTPRF, RAI1, FGFR2, DNPEP, TXNRD1,
TGIF1, JUNB, HSPA8, CBX4, CPEB4, PDE4DIP, ACTB, MCF2L, GCLM, RHOB, KDM6B, NR4A1, GNAS, HSPB1, THBS1, MLF2, SMIM29, PIGU, CIC, TNRC18, DHX8, BBC3, ARID3A, IRS2, FBRSL1,
SLC38A2, BCL2L11, BCL6, LRRFIP1, CEBPB, PER1, CBX7, ABCB1, RUNX1, PIM1, VSIG2, SQSTM1, RXRA, RREB1, ZFP36L2, OSER1, BANP, TNFAIP3, EEIG1, BMF, CTDSP2, SRRM2, PDE4B, FOXO3, SH3PXD2A,
DNAJB4, PLXND1, PIM3, HNRNPU, CDKN1A, NEURL1, BCOR, NFKBIA, ABR, SAT1, JARID2, ZBTB20, RPTOR, DDIT4, KLF13, EFNA2, AHNAK, IRF2BP2, FZD9, GADD45A, ABLIM1, ITPR2, MINK1, MLLT6, ANK1,
MSI2, LPIN1, TINAGL1, PCDHB16, SLC7A5, TLE3, POLR1G, HMOX1, ZFP36L1, DUSP1, ID2, PDPK1, FADS1, TNS1, NEAT1, PXDN, SIK1, PFKFB3, OSGIN1, NEDD4L, MELTF, CUX1, PIK3R1, HDAC7, FEM1C,
AURKB, ZFHX3, FSCN1, RNF213, FASN, DOT1L, AFF1, CHEK2, FGFR1, SPATA13, CACNA1A, PKD1, FKBP5, LRP8, DPYSL2, HIVEP2, PLEC, PRG2, PMEPA1, RASA3, DOCK9, PRRC2B, TNK2, NCOA3, KMT2B,
TSC22D1, IQSEC1, PITRM1, RARA, LMNA, ANKRD11, GSE1, LPP, LFNG, MAFG, NOTCH1, TRAF3, CCND1, CELSR1, COLEC11, MYLIP, ATF3, MYH9, POLR1B, ST3GAL1, SBNO2, MACF1, ID1, POLR2A, JUN,
FTH1, CRIM1, ARID5B, IER5, LENG8, TNRC6C, ATP1B1, BRD2, FOS, JADE1, HSP90AA1, KLF2, GCLC, RGS3, TXNIP, HOOK1, DNAJB1, ITPKB, DUSP6, PGF, NCOR2, HHAT, NFIC, PRKCSH

Gene list: UNKL
